# normal cAMP level

Organism: Schizosaccharomyces pombe
Source: PomBase single-locus phenotype annotations

A cell phenotype in which the amount of cyclic AMP measured in a cell is normal (i.e. indistinguishable from wild type).

Genes whose perturbation gives this phenotype (4):
- git5 (G protein beta subunit Git5): git5delta (deletion, Substance quantification) PMID:10747045
- cyr1 (adenylate cyclase): git2-7 (unknown, Not assayed or wild type, Substance quantification) PMID:1849107; cyr1+ (wild_type, Overexpression, Substance quantification) PMID:2172964; git2-61 (amino_acid_mutation, Not assayed or wild type, Substance quantification) PMID:1849107; 1 more
- ras1 (GTPase Ras1): ras1-val17 (amino_acid_mutation, Not assayed or wild type, Substance quantification) PMID:3002633; ras1delta (deletion, Substance quantification) PMID:3002633
- pcr1 (DNA-binding transcription factor Pcr1): pcr1delta (deletion, Substance quantification) PMID:8552099

Further genes annotated to more specific terms (1):
- pka1 (cAMP-dependent protein kinase catalytic subunit Pka1)

Identifier: FYPO:0001666
Synonyms: normal cellular cAMP level; normal cyclic AMY level
Parent terms: is a normal level of substance in cell
Child terms with annotated genes: normal cAMP level during glucose starvation (1); normal cAMP level during nitrogen starvation (1)
